PD230050
Homo sapiens, Probes & Drugs

Targets (5):
- BLA(TEM-2): biochemical pActivity 5.61
- KDM4E (lysine demethylase 4E): biochemical pActivity 4.55
- GAA (alpha glucosidase): biochemical pActivity 4.7
- ALDH1A1 (aldehyde dehydrogenase 1 family member A1): biochemical pActivity 4.6
- HPGD (15-hydroxyprostaglandin dehydrogenase): biochemical pActivity 4.55
